# intracellular amino acid homeostasis

Organism: Aspergillus nidulans FGSC A4
Source: Gene Ontology annotations
Aspect: biological process
Evidence codes: IBA biological aspect of ancestor

A homeostatic process involved in the maintenance of a steady state level of amino acids within a cell.

Genes annotated directly: involved in, IBA (4):
ANIA_04941, ANIA_05720, ANIA_07766, ANIA_10166

Identifier: GO:0080144
Synonyms: cellular amino acid homeostasis
Parent terms: is a intracellular chemical homeostasis
